# familial hypocalciuric hypercalcemia

Organism: Rattus norvegicus
Source: Rat Genome Database disease ontology annotations
Evidence codes: ISO sequence orthology

A hypercalcemia characterized by autosomal dominant inheritance with elevation of serum calcium levels and decreased urinary calcium excretion.

Genes annotated directly (6):
- Casr (calcium-sensing receptor): ISO from ClinVar PMID:10077597
- Grhpr (glyoxylate and hydroxypyruvate reductase): ISO from ClinVar PMID:25741868
- Hprt1 (hypoxanthine phosphoribosyltransferase 1): ISO from ClinVar PMID:11018746
- Ocrl (OCRL, inositol polyphosphate-5-phosphatase): ISO from ClinVar PMID:25741868
- Prps1 (phosphoribosyl pyrophosphate synthetase 1): ISO from ClinVar PMID:25741868
- Slc34a3 (solute carrier family 34 member 3): ISO from ClinVar PMID:25741868

Further genes annotated to more specific terms (2):
- Gna11 (G protein subunit alpha 11)
- Ap2s1 (adaptor related protein complex 2 subunit sigma 1)

Identifier: DOID:0060699
Synonyms: familial benign hypercalcemia; familial benign hypocalciuric hypercalcemia; FBH; FBHH; FHH
Parent terms: is a autosomal dominant disease; is a hypercalcemia; is a inherited metabolic disorder
Child terms with annotated genes: familial hypocalciuric hypercalcemia 1 (1); familial hypocalciuric hypercalcemia 2 (1); familial hypocalciuric hypercalcemia 3 (1)
